GO term: nucleosomal DNA binding
Species: Candida albicans SC5314
Database: Gene Ontology annotations
Description: Binding to the DNA portion of a nucleosome.
Identifier: GO:0031492
Parent terms: is a chromatin DNA binding; is a nucleosome binding
Aspect: molecular function
Evidence codes: IBA biological aspect of ancestor

Genes annotated directly: enables, IBA (4):
- CSE4 (centromeric DNA-binding histone H3-like protein)
- HHO1 (histone)
- HHT1 (Hht1p)
- HHT21 (Hht21p)
